GO term: regulation of AMPA receptor activity
Species: Caenorhabditis elegans
Database: Gene Ontology annotations
Description: Any process that modulates the frequency, rate or extent of AMPA selective glutamate receptor activity.
Identifier: GO:2000311
Synonyms: regulation of alpha-amino-3-hydroxy-5-methyl-4-isoxazole propionate selective glutamate receptor activity
Parent terms: is a regulation of transmembrane transporter activity; is a regulation of neurotransmitter receptor activity
Aspect: biological process
Evidence codes: IMP mutant phenotype

Genes annotated directly (2):
- cni-1 (Protein cornichon homolog 1): involved in, IMP (occurs in AVA; causally upstream of regulation of behavior) PMID:24094107
- rab-6.2 (Ras-related protein rab-6.2): involved in, IMP (has input glr-1; occurs in AVA) PMID:22213799
